mesenchymal stem cell maintenance involved in nephron morphogenesis
Homo sapiens, Gene Ontology annotations

The process in which an organism retains a population of mesenchymal stem cells that contributes to the shaping of a nephron. A mesenchymal stem cell is a cell that retains the ability to divide and proliferate throughout life to provide progenitor cells that can differentiate into specialized mesenchymal cells.

Identifier: GO:0072038
Parent terms: is a somatic stem cell population maintenance; part of nephron morphogenesis
Aspect: biological process
Evidence codes: IEA electronic annotation; ISS sequence or structural similarity

Genes annotated directly (1):
- SIX2 (SIX homeobox 2): involved in, ISS; IEA
